GFI1 (growth factor independent 1 transcriptional repressor) (part 3 of 5)
Homo sapiens, GTRD 20.06

Method: at least one ChIP-seq meta-cluster of the factor in the promoter, -1000 to +100 bp from the transcription start site

Bound genes, continued:
AC084398.2, RIPK1, UBXN10-AS1, FNTB, SPAG9, P4HTM, DNAJC10, RPF1, AC016738.1, ABCC10, CCDC93, AMIGO1, MTFR2, AP003064.2, ERFE, CHKA, CCDC17, CCDC117, NIBAN1, CERS5, WASL, TSC22D2, ORC5, NARF-AS2, ANKRA2,
ENSG00000279368, AC022098.4, LOC100422319, RBM14-RBM4, ENTPD4, RABGAP1L-DT, BTNL12P, ENSG00000178882, MND1, AL357673.2, MIX23, ARHGAP32, SIPA1L1, SMNDC1, C10orf55, ENSG00000273154, CRX, DARS1-AS1, ATP6V1B1-AS1, TMCO6, BTF3L4, ZNF664, CYP26A1, PWWP2A, ZNF224,
AC018904.2, LINC02395, GTF2H1, CHCHD2, LINC01013, RUNX1T1, ZMYND11, LDHBP1, AL157888.1, SELENOM, HUNK, ENSG00000180150, NUP155, KRTAP10-1, ENSG00000166272, GTF2F2, GPR180, BMPR1A, LINC02245, QRSL1, SCAF4, NDUFC2-KCTD14, ENSG00000234509, VSTM2L, ENSG00000150526,
ENSG00000273784, EIF2S3, SEC23A, STPG1, EIF4ENIF1, U62317.1, LINC02659, HYI-AS1, PHF21A, ENSG00000267265, MCPH1-DT, CORO7, CHRM1, SSBP3P5, AC010132.4, AC023813.3, CCT7, IDH3A, G2E3-AS1, NINJ2-AS1, MEN1, YAE1, ARHGAP22, PNISR, HMGN2,
PAN3, SNRPF-DT, NKAIN4, ENSG00000255508, ZNF230, CALU, HOOK2, L2HGDH, ADGB-DT, ENSG00000187812, ARFIP2, KLHL2, RNU6-698P, RNU1-148P, PTGES2-DT, PTPRK, HR, HGH1, CRPPA, ADGRV1, ENSG00000237945, LOC124904882, ENSG00000279555, L3HYPDH, AC008738.2,
KCNK4-CATSPERZ, ZNF10, AL392046.1, EPM2AIP1, ENSG00000271784, SLC25A45, MIR5194, ATP8B2, NUDT19P5, BORA, UTP4, PPTC7, METTL18, PRR16, RNU6-1050P, ENSG00000260774, ENSG00000253691, ZBED3, C1D, DACT1, NBPF1, BCDIN3D-AS1, DCAKD, FAM162A, HADHA,
ENSG00000230611, AC022706.1, ASXL2, RAB30-DT, USP36, MMS19, PUF60, AC137630.3, AL359232.1, KATNBL1, MPDU1, ENSG00000215785, ACTR10, ADGRG5, LINC02762, TRAM2-AS1, NEMP2-DT, RNF168, RAB2B, LINC01128, HNF4G, USP34-DT, UBE2D4, FOXI3, MRPL32,
POR, TRPC1, PIP4K2B, ARMC8, RGS10, L3MBTL1, SERPINI1, TGFBR2, CARMIL2, SEMA6A, RCAN3, BHLHE22, TTPAL, CCL4L2, ADPGK-AS1, GOPC, ARHGAP4, RNF157, TTC14, MSMP, IMPA1, MCCC1, LOC100287290, AC005387.2, AL139241.1,
SEPHS1P6, RASSF8-AS1, WTIP, FBLN1, SRGAP3, COPS4, GADD45GIP1, HS1BP3, MAPKAPK5, PTBP2, ENSG00000230840, ERVFRD-1, AC113608.2, RNU1-8P, MASCRNA, LILRA1, EIF4EBP1, KCNS2, MOV10L1, DNAJC19, ENY2, SRPX, TPTE, GMNN, ATG3,
LINC02210, PFKM, ENSG00000259725, MIR4536-1, LCA5L, GCATP1, SPATA1, CLCN2, ENSG00000266501, LOC100421173, SYNE2, AC090589.2, ENSG00000236779, ZNF532, ENSG00000240122, TBC1D10A, AC069185.1, ENSG00000259474, SHISA2, TRAF3IP3, TSPAN11, ARHGAP25, TMEM229B, WDR13, HAR1B,
TRMT10A, ENSG00000262141, ENO1, CPEB2-DT, BCAS4, FOXN3, NKX3-1, ENSG00000280233, MAP6D1, GRPEL2, LOC124904115, RNF145, ENSG00000256826, ZNF791, MAP4K3, SCO1, LRIG2-DT, AC079015.1, ENSG00000258704, SMCHD1, ENSG00000279996, MUC1, SERAC1, RASSF6, KRR1,
RPS9, ERP44, HNRNPD, GDF9, ENDOV, MLLT10, RBCK1, SEC61A2, ENSG00000262879, NIPBL, DNAJB9, ELAPOR1, TRGJ1, DOLK, GADL1, ESR2, ENSG00000263125, UBE2I, CFAP36, ENSG00000245904, RTN2, PRLR, ENSG00000225401, LOC105372558, MBOAT7,
POLE2, TLR1, LOC124904686, PPAT, KIAA1191P2, MANEAL, PHC3, NEMP1, RPS8, RPS8P4, LOC338694, LOC645482, GIMAP4, ENSG00000267740, PLXNA3, ENSG00000263682, ITGA7, CCNE2, CNIH2, SEMA4C, G3BP1, LOC105376654, MIR519D, RNU6-1313P, MYO1B,
ZSCAN29, MIR2113HG, MIR181A2HG, AC123786.1, ENSG00000241990, ABCA6, CCT5, PRKCE, LOC124900193, MMD, SLC30A5, ZFHX3, BOP1, RNF38, MAPKBP1, AC068295.1, AC068790.6, TMEM123, SLC12A9-AS1, AL139349.1, NUP188, FAM149A, TEDC2, Z95114.4, DCXR,
IQGAP1, GNAI2, PTPRH, LOC124900185, CXCL8, TXNL4A, HTR1A, PLK4, EFHB, NDNF, SEPTIN5, FASTKD3, CCDC167, DUTP7, ACTR3, SNRPGP19, DRC5, AC012676.3, PRSS27, RNF103-CHMP3, DOCK9, NEURL3, DHRS12, C2orf92, MTMR1,
ENSG00000272525, FXYD6-AS1, AOX1, RAD54L, LOC101929566, NDUFAF5, DNAJC27, MTHFD1L, LIN7C, ARHGAP10, TRIM28, TMEM181, AKTIP, AC022182.1, ZBTB45, ZBTB9, LOC124900186, FRG1BP, TBC1D2B, RPA3, RNU6-65P, ADARB1, SIAH1, MIR1208, ENSG00000258538,
APBB1, RNU6-92P, LEPROT, TBC1D9, ENSG00000250293, C6orf132, C11orf98, SDHAP2, ZNF385A, LINC02733, CTNND1, SLC16A7, MIR548L, UBE2F, DCAF4L1, VN1R99P, GASK1B-AS1, TRBC2, IGLV3-7, CRLF1, PAK1IP1, WWTR1, EIF2S2, AC019257.2, ADAM10,
HES6, MBOAT4, MIR5190, NTHL1, USP25, CAPRIN1, BECN1, ENSG00000250115, BAG1, MYO1C, RPS21P1, ENSG00000228507, RPL5P33, AC083880.1, SMYD4, MIR7845, GRB10, ENSG00000224311, CHMP3, SLC2A2, ENSG00000279322, CHAMP1, LINC02739, KCNIP1, PRX,
CCDC13, CNTNAP2, ENSG00000267048, NPR3, SNAP25-AS1, MIR4685, NRBP1, SPNS1, CCL18, TUT7, LINC01960, LARP4, LMCD1, ENSG00000270812, LAMTOR1, SLC28A1, PDS5A, SLC25A29, ENSG00000254621, ZNF688, NEUROD6, DDX31, ENSG00000268849, NPEPPS, MAX,
YAP1-DT, DNAH7, IRGM, ENSG00000233797, PAQR3, STK31, BLTP1, MIR4298, MMP2, MFF-DT, PPIC, CHKB-CPT1B, POLR2F-AS1, RN7SL663P, WT1-AS, ENSG00000279433, SDC2, PICART1, PTK2B, EXD1, TRAPPC9, RPL26P2, KRT20, RNF32-DT, SPRYD3,
LRR1, ARF5, BCL11A, TCTA, PRKAR1AP1, ENSG00000258620, AFTPH, RNU6-1309P, OXTR, CYCS, AL133215.3, CAD, PDHB, AC068025.1, EFNA5, HTD2, PIAS1, SEC14L2, OR4X7P, VIRMA, ZEB2, AC119800.1, CCDC78, STK17B, TMEM123-DT,
DLGAP1, DDIT4L-AS1, SNORA7A, ISLR2, AIG1P1, ANKRD17, AC022001.3, ERRFI1, ANKRD50, DBP, BBS12, EPHB4, CRBN, SDHAP3, UBXN2B, CSF2RB, UBE2E1, DCN, TAF6, LCORL, CCDC24, AC074327.1, TRGJP, COBL, PLPP7,
EIF2AK4, PQBP1, MPZL2, APTR, SMUG1-AS1, PITPNC1, TNFRSF10B-AS1, ZBTB18, OSBPL8, AC145285.3, RNPEPL1, LBX2, PCLO, H4C8, ZNF852, SYF2P1, USF1, TPRKB, MYPOP, CREBZF, PALS1, CT62, SHROOM3, KCNK17, SNHG5,
AQP4, HARS2, DBNDD1, CDC45, ATP5PB, HSD17B11, AL513320.1, ELOVL1, NOC2L, PGCKA1, ENSG00000245330, CREBRF, AP4E1, RPL26P8, AC097639.1, HYCC1, BCL3, CCT6B, MCC, BMS1P1, DHRS9, GBP4, CXCL1, ENSG00000267552, FGF7,
ENSG00000279347, NCKAP5L, TIAM2, TRIQK, MIMS1, ZNF79, NDUFA9, PSMA3-AS1, ENSG00000235351, ENSG00000156273, TK2, ENSG00000186854, UBR4, ENSG00000279300, SLC16A10, SPPL2A, FOXD3, PXDC1, PPM1L, CATSPER4, SULF1, HEATR6, LIN37, ATL1, MS4A1,
LMNB1-DT, ATP5MFP1, FAM163B, XRRA1, GBX1, CALD1, LOC124900311, MXRA8, DPH7, AP001107.3, DNAAF5, ZNF805, CDYL2, IL12RB1, YJU2B, ENSG00000253981, NKD1, MAD1L1, VTI1A, FBXL12, ENSG00000240006, CDHR3, AC010319.5, POLE4, CIZ1,
ADAM11, LINC02275, TBILA, GPATCH2L, PPP3CC, RB1-DT, KLF15, CXCL5, MN1, ZNF414, WDSUB1, FASN, COPA, ENSG00000233806, TRIM13, APOL3, AL109811.4, AP005271.1, NUP93-DT, SLAIN2, RN7SL615P, IL17RB, CAPG, SOX7-AS1, AXIN2,
ASPHD1, CCDC146, NORAD, MIR548N, EZR-AS1, KCP, FOXP4-AS1, SNRPA, C1orf122, ENSG00000268412, SLC16A6, ILF2, OXSR1, LCE2B, TLE4, FBXL8, AKAP1, MICALL1, IGBP1, NOL8, LOC112268270, PLEKHG3, SPC24, LINC01709, RN7SL736P,
SPEF2, ADCY5, LINC02985, MYL3, SETDB2, ATP5F1A, GPAT4, CCDC74BP1, DENND6A, ENSG00000269800, IFITM3, ENSG00000277460, NUP107, ENSG00000258539, RNF10, POLR2E, SHKBP1, FTH1, GPCPD1, NMRAL2P, ENSG00000283352, BAZ2A, NEK9, QTMAN, LOC124906144,
RNU6-570P, C1orf74, BOC, PCSK5, LOC100422528, FBXO10, IQGAP2, TNFRSF25, SNTB2, PTX3, ENSG00000279884, FAM47A, INS-IGF2, RPH3AL, ENSG00000249520, RNA5SP479, OPRL1, ADAMTS14, AC007556.1, MTREX, ENSG00000260057, WDR7-OT1, LTBR, BTG2, SUGT1,
INGX, AC093334.1, YRDC, ENSG00000232824, PYM1, CHCHD6, ENSG00000232983, TBL2, SNORD58B, TMEM223, RIPOR1, SLC27A1, AC008572.1, ESRP2, CCDC88C-DT, SLC24A4, STARD7, MRRF, SPRY1, XYLT1, AC009163.7, AC104640.1, AC025580.3, ENSG00000237166, AL390860.1,
CHN1, ALG1L9P, TP53, ABHD13, NGDN, TYK2, MRPS18C, STAMBP, FRAT1, ENSG00000226440, FRYL, DPM1, MPV17L2, AC025165.4, BZW2, ENSG00000275956, TMEM64, TYMS, FBXO25, ZNF365, DENND5A, CENPO, ARHGAP24, USP35, BST1,
ENSG00000255790, TRBV7-4, INPPL1, TRBV6-6, PFDN6, MIR378H, JMJD1C, KCNJ6, ENSG00000251550, AP003476.1, SLC16A9, LOC100506474, ENSG00000268133, HABP4, VWA5A, AC080188.1, RANBP10, TCF3, ASB2, IGSF23, DNAJC18, ENSG00000226340, HES2, SMG7-AS1, FAM21EP,
MAFF, SLC39A5, TUBB8, ZNF250, NPTN, NFKB2, CDC34, ATPAF1, PITPNM2-AS1, FUBP3, JMJD6, ZNF226, OR2AE1, ENSG00000227543, NOP35P1, NAT8, AGPAT4, COMTD1, RARB, TPM2, SPATC1L, ENSG00000250622, LOC105371762, CYP4V2, CNP,
IL15, ZFAND6, SLC35A5, PTH2R, ENSG00000275733, YIPF7, AC073263.2, AC004702.1, ERICH6, CMC1, TIMM21, SLC39A14, AKNAD1, NEURL1, CFAP119, AURKB, GACAT2, TMED10, FAT1P1, DCBLD2, ENSG00000281938, AC135782.3, AC087388.1, PHF8, WNT3,
HSD11B1, ENSG00000230243, LOC100421868, DCAF1, ZNFX1, CRIP1, RPL26P29, RPL6P24, NUFIP1, NSMCE4A, C6orf62, RPL10, SNORA9, DCLK2, LINC00472, ENSG00000279431, SIRT1, KBTBD11-OT1, TTC9, FOXN2, CUX1, PUS3, CARD8, GRK2, NLRC5,
SNCAIP, LINC00467, C12orf75, EFCAB10, AC107398.2, SS18, ASNS, TMUB1, IFT20, FBRSL1, ENSG00000224856, LINC03009, SLC30A7, ENSG00000273612, OAT, MFSD2A, RBM42, SMKR1, PLAUR, ENSG00000271402, SLC9B1, GALNT16, TSC22D1, CNOT1, ENSG00000230595,
LINC01964, LOC105372061, RPSAP5, ENSG00000280367, CBX8, ENSG00000258536, RGS20, NFKBIL1, VWA8-AS1, HNRNPA1P49, IGLV2-33, HOXA6, MTHFD2, SNORD12C, HDIP1, RNA5SP60, CNN1, MCTP1, ARMCX5-GPRASP2, AL121578.3, BOLA3, ABCC5, MNAT1, CLDN2, TDRD12,
MAP2K2, HOXA5, AL355310.3, IGHVII-30-1, GCC1, CERKL, TAPBP, LYST, PTRH2, PUS7L, BFSP1, ENSG00000234784, NDRG1, ENSG00000228700, DERL1, CSMD3, MIPOL1, DCP2, ZNF785, UNKL, SGK2, AZIN1, MKRN1, CDON, HOMER2,
MIR181B1, MIR3165, ISCA1, CDK1, FABP5, ZNF398, ENSG00000237663, ENSG00000248878, TTC5, CU104787.1, SEC31A, C18orf63, LINC02166, THSD4, SNORD58A, PTPN23, ENSG00000261423, P3H3, TEX14, LYPLAL1, PRKCA, SNORD104, RHOH, SORCS3, ENSG00000270893,
PABPC1, CHID1, RPS20P25, MIR7974, ZSCAN23, BRIP1, ZNF777, NAGPA, CTBP2, ITPKB, AC139887.1, EPSTI1, LYRM2, LRRC15, ENSG00000271380, TCF7L1, AL157813.1, RPS13P8, ENSG00000255182, BLZF1, SMG7, MIR4667, AL049829.2, LYL1, ATXN2,
ACSL5, SCUBE1-AS2, LOC107986453, SEZ6, RN7SKP185, DUSP6, MPPED2, MRPL52, AIMP2, RPL13, SOD1, APOC2, ENSG00000253921, PPAN, NOB1, WDR33, SCFD2-AS1, USP2, ZDHHC21, RABGGTB, RDH11, NRXN1, ACKR3, COQ8B, ST18,
ENSG00000237821, BCAP29, WFDC21P, ERBIN, CCNDBP1, CYB5B, TRAV8-3, BRD2, ABHD5, RNVU1-3, ESRRB, COPS8, ZNF69, ENSG00000261029, COX17, ENDOD1, DYRK4, ETFBKMT, LAMA1, UCK2, RGS19, ENSG00000230322, VCAN, FRG1HP, ZNF462,
ENSG00000267174, SDF2, CYGB, NKX6-3, MIR4746, NUCKS1, HSD3B7, PGAP4, GPR65, RING1, LRRC4, RBM12B-DT, ENSG00000237753, ENSG00000229498, ATRNL1, CCNH, ENSG00000278275, PDLIM7, PPP1R3B, LMO7, MICAL2, ENSG00000250620, ZNF185, SEMA4B, CCNA2,
MIR4470, ATF2, EXOSC8, COX5B, PSMB10, HTT, CIROZ, DNAJB5-DT, DICER1-AS1, AL031651.1, ENSG00000244627, MIR181B2, SH3BGR, ISL2, ZNF554, LINC01163, CD80, CCDC183, ENSG00000279584, VDAC2, ENSG00000224129, GTSCR1, PIK3C2A, TRIM4, LRRC1,
ZNF548, AC106858.1, CARD16, ENSG00000281808, ZYG11A, ENSG00000256377, TMEM30CP, ST3GAL1, ZC3H14, FBXO34-AS1, FICD, SDCCAG8, TOR2A, PARP4, KDM1B, MIR4304, KIF23-AS1, ENSG00000258469, DARS2, ENSG00000280255, ENSG00000232118, KIF18A, ENSG00000253582, ARHGEF28, PDGFC,
TNK2, TXN2, NUDT3, FAM222B, ENSG00000258082, FNTA, SOCS3-DT, RNU6-1003P, ENSG00000260338, PRELID3A, MSANTD2, CENPV, WDR73, RN7SKP168, TSNAX-DT, TMED5, SETD1A, ENSG00000223741, ALG1L2, HSD17B12, AC011466.1, ZNF263, APIP, PIGX, PODN,
MIR4259, MIR504, PRSS21, DFFB, MIR3928, SNHG17, ITK, CRTC3, LINC02223, LRP8, FKBP14, NLN, PPP1R21, TAMALIN, AC034206.1, NCOA1, PPP1R12A, ENSG00000249189, PKIG, PDK1, ENSG00000219891, AF129408.1, ZNF213, EPC1-AS1, PRAC2,
FH, TIGD5, FAM193B, FARSB, CSRP1, AC092316.1, SLC35F5, FCRLA, ENSG00000226200, BTBD3, MYOF, EEF1D, ADAT2, SLC35B3, CHI3L1, ENSG00000249930, MIR2276, AP000692.2, SSR1P2, CEP95, MIR4253, MBD4, HDHD3, ZC3HAV1, ENSG00000233045,
EXD2, ENSG00000280304, CD63, STIP1, ENSG00000214141, CACNA2D1, NQO2-AS1, ENSG00000213131, AL355974.2, LINC01366, ENSG00000260173, SH3RF3, TUBA4A, SVOPL, RBMS3, SEC16A, ENSG00000279344, AL136131.3, YPEL5, TMEM238, RN7SKP192, ENSG00000257390, ATP6V0A4, ENSG00000214222, AFG3L2,
ZNF83, FBXO48, ADH5, ENSG00000257951, CCDC107, ZSCAN31, STPG3-AS1, ENSG00000203706, ENSG00000260519, RPL5, LOC105375344, CASP3, ENSG00000254037, TRAPPC10, SDS, MUS81, VPS37D, UBAC1, MT-ND5, ENSG00000272645, MIR5093, SNORD25, AC110792.2, ENSG00000229007, SLC35E1,
TSKU, HTRA3, RAB30, PRKCG, ENSG00000232503, AC008906.2, HERC3, EDEM2, GNL3, LSM5, JRK, FPR1, ENSG00000220347, NFKBIA, FAM86EP, CDK2AP2, STAT5B, ENSG00000259467, ADSS1, DYDC1, RAD9A, ZNHIT2, NFKBID, LOC124906209, EFNB1,
COPZ2, EDN1, COX6CP7, SEH1L, SRP19, PABPC5, Z82244.2, FGF10, OPRD1, CCL19, GGPS1, MIR6823, FECH, PSME3IP1, KCNB2, PLA2G12A, ENSG00000225742, PPWD1, RNASEH1, TFAP2E-AS1, USE1, ENSG00000247049, H1-2, KIAA1549, SLC12A2-DT,
UMODL1, ERGIC1, LGI4, AL136309.4, ZNF783, ENSG00000260806, P2RX5, MARK2, STT3A, NGEF, GDI2, LINC02984, CPA1, CADPS2, ATF7IP, PCSK2, AP001180.2, ENSG00000268107, AC073842.2, AC138207.4, CIAO2B, ACTR1A, CDH22, ENSG00000279423, EDARADD,
TRIM29, UBE2V1P4, ZNF579, LIPA, MAFB, JPT1, BAALC, MIR609, RASGRF2, PTPA, TUBA1B, MIR1284, ENSG00000250900, PTPRD, NCDN, SAP18, MACF1, SMIM30, KHDC1, ANKFY1, SETD2, FUNDC2, ENSG00000230910, ZBTB46, POLG2,
CFAP68, EPHX3, DRD2, SLC22A15, SOX9-AS1, CDH24, MED6, TXNDC17, SDHAF1, ENSG00000226419, DUSP5, LOC105376314, CNGA4, ENSG00000245552, TUBE1, UBA52, DUSP4, KASH5, MEG3, RNF24, POLR1E, USP8, PPP2R2D, POGLUT3, FBXL15,
CHKB, SEMA5B, AKR1C1, SRSF11, PIERCE2, FAM43B, VPS50, ANP32E, MRPS30, ENSG00000272869, ENSG00000235513, ZNF19, ENSG00000233246, ANKRD12, LIMS1, XPO1, ENSG00000257407, DPP4, ZNF317, AREG, TMCO4, CYB5R1, PRDM8, FAM47E-STBD1, ENSG00000279663,
LPAR1, PAN2, ENSG00000274420, JADE3, HEATR9, ADAMTS7, RPL14, MIR3686, UBE2V1, BCAS2, MMADHC, ENSG00000260018, TRIM6-TRIM34, NRAV, PARVG, MTPAP, HNRNPK, NCSTN, PAPLN, AC012557.1, HMG20B, FREM3, CENPE, NOD1, KLHL3,
CEACAM21, PTPN6, EEIG2, HIF1A-AS3, TASOR, RNU6-393P, RNU6-1137P, NCOR2, FIRRM, DHX29, PPT1, RPRD2, RNA5SP535, TMEM219, ENSG00000279369, NEUROD4, ENSG00000159247, ARFGAP2, BABAM2, CIAPIN1, PHC2, ENSG00000279705, URB1, OGFOD3, AC010745.2,
FGL1, RMI2, PRMT2, AL360270.3, AL136172.1, AC243585.2, NUDT17, ENSG00000260584, RPN2, ALOXE3, PPP3R1, HACE1, ENSG00000163602, ARMH4, C1orf21, RPL30P12, RPL34, PRAME-AS, NKIRAS1, FLT3, RNA5SP41, TRAM1, LOC105374328, TNRC6C, FHIP1A,
ALDH1A2, ZNF652, ENSG00000249572, GAB2, AC099343.2, REG1B, RPL23AP79, ENSG00000230084, ENSG00000231840, ING1, PCOLCE-AS1, PTK7, NKX6-2, PVT1, CDYL-AS1, ZIC2, GABPB2, SLC25A18, RILP, PMS2P3, ENSG00000261431, EVC2, ENSG00000236869, USP46, GNAI3,
ENSG00000259121, TFEB, EMD, IMMTP1, ENSG00000232903, TTLL9, NOTUM, RN7SL468P, SF3B3, MPV17, HOMEZ, RNF4, TCF7, AC018653.1, SCD5, TRAJ14, VIRMA-DT, LUNAR1, COPS6, DNM3, PPM1A, CAVIN2, IFT80, NEK5, RSF1,
CDK5RAP1, AC243960.1, LINC02987, TRIM68, RPL26P5, ZNF616, AC051619.8, LOC101929408, AC103808.5, ARFRP1, FES, RPS12P20, SYK, SPRING1, SNORA77B, AP000769.2, HYCC2, ENSG00000283525, GSR, AC138393.3, DNAJB5, PLXNC1-AS1, MAP3K7CL, ENSG00000230021, LOC124900637,
ENSG00000277957, SIAE, AC007029.1, AADAT, RNU6-684P, ENSG00000233509, MRPL48, MON1B, LINC01537, ARHGAP15, MCOLN3, CCDC137P1, ENSG00000235665, H2BC14, SNORA10, TRIP13, AC020658.5, ZNF136, NSRP1, NDRG4, PANK1, ENSG00000258657, TRMT6, COPS2, COL18A1,
ENSG00000229421, CHFR, AC091212.1, SHBG, AL627171.1, PTER, RDM1, ASPH, KCTD3, PSMA5, ITPRID2, RPH3A, KLHL25, MIR7-3HG, LRFN2, NEK7, CSF2RA, ENSG00000239112, IRX5, HACL2, ENSG00000260233, F2R, HDGFL3, UBE2H, OR13D3P,
KMT2E, XYLB, LOC105376292, SLC26A11, SPINDOC, STAG1-DT, AL139412.1, SSTR2, ENSG00000223617, ENSG00000197912, WNT7A, KRT18P62, TOMM70, PDE4B, ACVR1, AL645941.1, LARP1, ENSG00000279617, RB1CC1, MATK, TPD52L1, RIF1, ENSG00000267299, VWA3B, LOC102723971,
ECEL1, LSM4, AL583722.2, TARS2, DRAXIN, MSL2, PDCD6IP, S100B, AC009720.1, AC012307.1, COA7, ARAP2, IFI35, ENSG00000242759, GPR161, ENSG00000237398, PSMD4, SYS1-DBNDD2, PAK6-AS1, CRNKL1, TNIP1, LOC124900219, AC103764.1, NBPF25P, BUD13-DT,
MAPK4, NIPSNAP1, PLCE1-AS1, PIK3R5-DT, ETNK1, ELP2, NAGK, FANK1, ENSG00000224040, SLFN13, GABRA6, PIAS2, PAX5, ENSG00000271099, SCFD2, GID8, DLG1, TCAM1P, MIR7153, UCK1, ENSG00000271664, ENSG00000274346, RPL13A, NAPEPLD, RN7SL75P,
AC092807.3, SLF1, RNU6-543P, AC109492.1, FBXL6, AC009630.2, ENSG00000225727, FXR1, SAE1, PLP2, ING3, ENSG00000271855, ORMDL1P1, LOC124906379, L3MBTL2, TTC39C-AS1, ACTN1-DT, HAVCR2, AK6, RRP8, RN7SKP37, UCHL5, SLC9A4, PRKAB2, MCCC2,
MBNL3, RPS29, AL162713.1, ASPSCR1, AL354892.1, AL035420.3, C18orf32, MKNK2, OPRM1, CYTOR, EPHA2, MED4, ENSG00000248929, MED13, AC011479.2, PRPF4, LINC02260, CCNY, AC005304.2, RNF208, MGC12916, TMEM212, SPEN, FZD4-DT, ZNF596,
MIR4437, SPATA24, AKAP8L, ENSG00000233438, POLG, AC013726.1, FOXO4, ZNF780A, NDUFAF6, GPBP1L1, SSC4D, RNA5SP325, DNAJC28, ACTN2, SEMA3B, NSUN5, NEK10, PUM1, AC015802.5, MRPL46, MYH10, IL12A-AS1, PSMB9, ZNF540, LRBA,
PIK3CD, KCNAB1, ELK4, ENSG00000238038, CC2D1B, PTPRA, TAX1BP1, RPS7, SPMIP2, H4C2, LINC02583, REST, SYP, SPPL3, MDFIC, ACY1, YTHDF1, PIGZ, LILRA5, CCDC148, CD2BP2, MGAT4B, ENSG00000267422, MYNN, ENSG00000270504,
IGHV3-57, NEK2, ISY1, AL133346.1, UCKL1, KDELR1, MMP24, VHL, GPR137, AIFM1, AL445490.1, RBM8A, PLIN4, MIR3613, RASSF3-AS1, CANT1, RSBN1L, MAST2, MRPL40, GTSE1, MRFAP1L1, TRAF1, AC135178.6, FADS2, NCKAP1,
AC097724.1, GK, NCR2, UGDH-AS1, DSCR9, GPSM3, LINC02154, ENSG00000228624, IRF6, SIGMAR1, PPP6R3, BEST3, HNRNPH2, RNF215, BBOX1-AS1, ENSG00000233259, ACTL7B, LRIG3, AL157786.1, TM2D3, SCYL1, HMMR, CSGALNACT2, ENSG00000226912, SNX1,
FRMD4B, GPALPP1, ENSG00000258638, ENSG00000259167, ZFAT, COA6-AS1, PJA1, DENND6A-DT, ZPR1, MIR4795, PDE4D, QKI, RPL19, DNAJB6, GALNT14, ACSM3, ACSS2, ENSG00000204709, RADX, ZEB2-AS1, TAF9, PRMT5-DT, TANC1, NBR2, PHYHIP,
MTAP, AVPR1A, SCAPER, ZNF517, DCLK3, PHF23, HCG15, CR1, TEF, LINC01470, ACTMAP, CEP72, ATP10D, RHBDD2, ZNF711, SURF6, RNU2-6P, ADGRD1, ENSG00000268957, AC244034.2, SH2B2, CBLN3, CCDC86P2, MFSD1, LRRTM1,
FNDC4, LINC02371, CTTNBP2, ASXL1, LINC02098, NPM1P23, KMT2A, ENSG00000232352, WDR89, IQSEC3, CELF1, DENND5B, TRIO, SEPTIN7P1, CMKLR2, FFAR4, CPSF3, PDE7B-AS1, HMGCL, CERS2, RIMS3, ADAP2, USP4, CLEC3B, LOC124900217,
CCDC14, ENSG00000214132, MIR4484, AC002401.1, PHKA1, ATXN2L, GRM4, HAUS4, BET1, SC5D, MKS1, TGFBR3, ENTHD1, UQCRQ, AL137060.3, LRIG3-DT, LINC01637, ENSG00000265015, CYP19A1, GMFG, TMIGD3, ECI2, KCMF1, LOC101928893, MAJIN,
ENSG00000227379, SLC7A13, ENSG00000248126, TRG-AS1, ZNF473, AL450442.1, SNAPC5, DAG1, TSPAN12, SOWAHB, GTF2A2, BBS1, FKBP4, USP54, LZIC, CYP17A1-AS1, TFIP11-DT, E2F3, RPL41, SHPRH, AC023128.1, AL353708.3, PSTPIP1, AC112219.2, SAMD4B,
MED30, DENND1B, OGFRL1, AC027801.1, OSBPL1A, ATP8B1, C1orf216, PEX13, POLR1F, IGFLR1, TTC39C, ENSG00000280359, TLE1-DT, FAM204A, BASP1, SNAP23, AC105206.1, ANKZF1, AC019197.1, ENSG00000234811, NCR3LG1, ENSG00000226945, ANAPC2, AL731566.3, IQSEC3P3,
LOC100130357, CFL1, PROS1, MMRN1, PLSCR1, NT5C1A, LOC646548, UBL7, BTAF1, EML2, FEM1A, STX12, PCDH1, KIAA1191, ARHGAP31, AL355075.4, RALGAPA2, DDX51, ENSG00000255432, RNU6-947P, NFAT5, ENSG00000229766, PA2G4, WIPF1, LOC100505942,
UNC5C, ZDHHC14, UTRN, ARHGEF2, ENSG00000272459, RNU6-15P, B3GNT2, RABGAP1L, ICMT-DT, ECE1, ATG7, CSRP1-AS1, MORN2, MKNK1, MSRB3, AC064801.1, AL139317.3, HK2-DT, MARK4, STPG2, ENSG00000257800, NCEH1, AC019185.2, ENSG00000257303, ST8SIA5-DT,
SNHG26, KXD1, HEPH, ZBTB25, C19orf44, LARS2, MIR548AA1, PRANCR, NFIL3, PIP4K2A, MYO10, ENSG00000266256, RARS2, DVL1, UQCC5, ZNF571, GLRA1, PAQR8, RAB3C, BMP7, ENSG00000229492, RPL21P20, ZDHHC18, LATS1, CSNK2A1,
ORC6, RNF31, TMEM39B, SSH1, ITIH5, ADA2, CLIC1, SERP1, PLOD1, NOX5, FGR, ENSG00000251569, PCOLCE2, NT5C3A, SLC25A17, ARID1A, RPL7P25, TRIM35, LOC124906892, ESYT1, AC096996.2, KCNIP4, COPS9, F5, LINC00560,
CFAP251, MRFAP1, ZNF217, RIMBP2, ENSG00000279358, NDE1, GIHCG, AC022784.6, CPLX2, SFXN1, LINC01892, CTNNAL1, CRIPT, POPDC1, RNY4P37, IPO7, ENSG00000228327, AL358781.1, RPS6KB1, ZNF254, RABEP2, ENSG00000227887, MOCS3, PPP1R42, TRBV6-5,
ZNF503-AS2, ZFP28-DT, ENTPD1-AS1, SLC44A2, PNRC1, LOC101928053, FOXF2-DT, MIR5191, AC120498.9, EIF2AK3-DT, SPATA2, ENSG00000228485, DHX8, DRD3, ENSG00000255159, KIF25, HMGXB3, RASGRP2, AL031687.1, AC116351.2, CTSC, TMEM101, BROX, MELTF, SVIP,
S100A1, ENSG00000272259, MAP4K4, CHD6, EIF3D, AC090971.1, ENSG00000267532, CUL9, RN7SL869P, NR1H3, FCGR2A, LINC02213, RN7SL273P, ENSG00000256098, IDH3B, AC233266.2, NRSN2-AS1, ENSG00000248394, STK10, ENSG00000226856, KDM4D, PAQR7, MXD4, SATB2, ACOX3,
GCFC2, ENSG00000177855, MBLAC2, TCEANC, MYO1F, DYM, NR2C2, DCP1B, PPP1R16B, PPME1, HOXA9, EXTL3-AS1, ENSG00000230585, ST6GALNAC2, YY1AP1, CFAP97D1, ZDHHC6, DNAJB12, GPN3, RNF115, SAXO3, LETM2, AL390061.1, ZKSCAN2, SLC39A11,
DCK, PRUNE1, PTPN4, GNG12-AS1, ENSG00000169093, EFHC1, ENSG00000236255, ZNF775, GMPS, OSBPL9, BRCA1, STOX1, MCF2L2, NIBAN2, AGGF1P7, SLC35E3, SPATA4, AIP, AC034102.6, PRPF19, RNF113A, APPBP2, ENSG00000106540, ZNF684, MGP,
LYSMD3, LOC124902573, SIX1, ZNF630, RPL7AP64, DCAF15, IL1B, ZFAND3-DT, ZNF574, GOLIM4, ATP1B3, PIM1, COL2A1, ENSG00000223508, MRNIP, BCL6, IMPDH2, TP53I3, SDHB, ITM2C, DCTN1-AS1, ENSG00000257666, LAPTM4B, LINC02642, HOXA7,
LINC02559, ENSG00000179342, CXCL2, SEC23A-AS1, DBR1, CHPT1, CDH1, STARD9, MSH3, IMPG1, MIR4774, STAMBPL1, ADAMTS10, H4C13, INAVA, GORAB, ENSG00000271949, DICER1, HK1, VPS25, H1-3, WDR5B-DT, AP1G2, PEX16, AC126696.1,
SPATC1, ENSG00000278013, TNFAIP6, GALNT7-DT, LFNG, SPCS2, CDK5RAP3, LOC124906142, TNFSF13, COPB2-DT, FAHD2A, EXOSC3, NXF1, STAM2, MRPS27, HEXA-AS1, ANO9, CEP57, PITPNB, ARHGAP28, HYOU1, HEXD, UNC45A, FLRT2, RPS4X,
ATP5MC1, DLGAP5, SWT1, KCNH6, TCF7L2, TMEM14EP, ENSG00000199691, DAGLB, PSMA1, LINC00114, SNORA54, RAD51-AS1, RAB5C, ALDH1L1-AS1, RPL35A, OMA1, TKT, MFF, MMACHC, EXT2, ROBO1, MAPK8, MIA2, CLPX, CBX3,
SLC22A4, CLUL1, ZNF524, ARHGEF4, AC025165.5, ZNF410, CDV3, ENSG00000264488, LILRA6, TOP1MT, ENSG00000145391, SLC12A1, DDX21, TRIM69, COL9A2, KMT5A, MDGA1, GSDMA, SKIC8, CD200R1L, SCARB1, CPNE1, MLH1, GDPD5, NXT2,
METTL5, ENSG00000236107, SORCS2, PDCL2, ZNF35, URM1, EOLA2, ENSG00000261672, SLC66A2, ENSG00000279384, MYO5C, GRK7, PSD3-AS1, RPS23P5, ANAPC1, UTP14A, ANPEP, OAS3, KCNJ3, MRAP2, PCAT7, BLOC1S5, LRRC7, PATZ1, SIK3,
DUBR, RRAD, APOLD1, GNAI1, AC015813.1, ENSG00000281039, AP003068.1, SYT9-AS1, PAK1, USP6NL-AS1, ENSG00000265818, GPR108, RN7SL525P, ALDOA, AL592166.1, FNBP4, RNU6-1306P, AC096920.1, ZSCAN2, ENSG00000260657, FBXO34, OSCP1, LINC01558, GSPT2, TMEM266-AS1,
LASP1, ENSG00000260235, PPP1R14C, LTBP1, PHAF1, RNU4ATAC, ITGB2-AS1, ENSG00000230630, LRRC4C, UGT1A12P, NDC1, ENSG00000258677, CD36, AF131216.4, VTRNA1-1, RNU5B-1, FAM120A, RPS19, HMGA2-AS1, NFIB, RMDN3, NEIL2, ENSG00000249986, ENSG00000259013, WWC3,
PIK3AP1, AC009309.1, FBXO38, ELANE, ENSG00000282682, AADACP1, FAR2, ENSG00000233457, ENSG00000225864, DDIT4L, ZBTB17, IFT56, VEPH1, ZNF184, RPL36AP1, ENSG00000270259, ENSG00000220378, B3GNT3, EPS8, UBE2V2, ENSG00000262001, ENSG00000218561, RNU6-1067P, ENSG00000260572, CCR4,
MCPH1, AC090193.1, NSG2, GLUL, EDC3, C5orf22, MIGA1, NEK2-DT, HABP2, MOGS, BFSP2, ABCF1, ENSG00000214439, ENSG00000234107, LINC01090, APC, SCRN2, ENSG00000280310, AC069079.1, LIG3, GOLPH3L, LOC283299, TTC27, ENSG00000259164, AC013553.3,
LINC02218, CDK12, ENSG00000258570, ELL2, ZNF213-AS1, ENSG00000218574, OTUB1, TTC24, DBI, DCP1A, ENSG00000136315, ENSG00000198948, BBS10, DSTNP3, MYBPHL, FAM222A, RNU6-450P, ACVR2B-AS1, ETFDH, PHF19, VRK2, ENSG00000230287, TLK2, GIN1, ABI2,
PAQR5-DT, ZFAS1, DDX6, ENSG00000217746, SLC35D2, MYT1L, ENSG00000278513, ATP6V1A, PLA2G4C, ENSG00000204584, USP27X, TM9SF3, MIR152, HSPA2, CFLAR, SYF2, C17orf67, MADD, ENSG00000267750, TTC39A, GCLM, CALM2, ENSG00000280161, DDX11, LOC105376805,
CCNG1, RPL21P122, ENSG00000227036, NFE2L1, ENSG00000238290, ETNPPL, RIOX1, ZNF587B, MPP4, LRRFIP2, B9D1, GPN2, ENSG00000268163, MOV10, GATAD2B, CDKL5, ALG11, KDM2A, ENSG00000269188, ERCC2, DENND10, C16orf89, CDCP1, AC123595.2, FCSK,
AC104365.3, MYCBP2, MAP7, LTBP4, STAT5A, NGRN, RIC8B, C6orf52, IRAK2, JMY, AC009262.1, TM4SF1, FMNL1, AL161421.1, DNAAF4-CCPG1, FGD2, AL138895.1, RAB27A, HRK, SERTAD1, ZCWPW2, ENSG00000273571, COPS5P2, ENSG00000251288, AC064807.2,
PPIL3, SHCBP1, ENSG00000259363, PTGR1, ENSG00000259054, CCDC102B, DAXX, UQCR10, CAMK2G, AL355306.2, GPR84, TADA2A, GFM1, EPHB2, ENSG00000267653, SERPINA2, ENSG00000257198, ZFPL1, HOMER1, RNU4ATAC11P, PRKRA, UVRAG, EGFLAM-AS2, TWIST2, LLPH-DT,
CSTPP1, ZNF784, ENSG00000233996, DPYSL3, TRPM1, AC002470.1, POLE3, MTCH1, STARD3, LOC124902280, ENSG00000279865, SAMD12, PELI3, ENSG00000253536, ENSG00000249738, IMPACT, CETN3, ENSG00000231547, TRBV24OR9-2, ATP7B, DPY19L3, MAP1B, AL139420.2, ATP6V0A1, ZC3H7A,
CSPP1, CFAP58-DT, DDX55, AC011396.1, MDH1B, EFL1, N4BP2, CETN3-AS1, WDR45, WNT2B, MTMR7, IGLV3-16, DGKB, PSMD5, UBE2K, TANGO6, MCM5, ATOH8, PTPRE, PTCD2, PLEKHG2, AL354919.2, LINC01275, ENSG00000228322, TLL2
